Corneal Endothelial cell:Eye
Homo sapiens, Enrichr library CellMarker Augmented 2021

Set type: marker genes of a cell type
Resource: http://biocc.hrbmu.edu.cn/CellMarker/

Genes (99):
- ADCY5 (adenylate cyclase 5)
- ADCYAP1R1 (ADCYAP receptor type I)
- ADGRL3 (adhesion G protein-coupled receptor L3)
- AMOT (angiomotin)
- ANOS1 (anosmin 1)
- ARMCX2 (armadillo repeat containing X-linked 2)
- ATP1A2 (ATPase Na+/K+ transporting subunit alpha 2)
- BEND5 (BEN domain containing 5)
- BRINP1 (BMP/retinoic acid inducible neural specific 1)
- CADM3 (cell adhesion molecule 3)
- CD200 (CD200 molecule)
- CDO1 (cysteine dioxygenase type 1)
- CHRDL1 (chordin like 1)
- CNTFR (ciliary neurotrophic factor receptor)
- COL11A1 (collagen type XI alpha 1 chain)
- CRABP1 (cellular retinoic acid binding protein 1)
- CRMP1 (collapsin response mediator protein 1)
- CSRNP3 (cysteine and serine rich nuclear protein 3)
- CTNND2 (catenin delta 2)
- CYYR1 (cysteine and tyrosine rich 1)
- DACT1 (dishevelled binding antagonist of beta catenin 1)
- DCLK1 (doublecortin like kinase 1)
- DOK5 (docking protein 5)
- DPYSL3 (dihydropyrimidinase like 3)
- EDNRB (endothelin receptor type B)
- EFS (embryonal Fyn-associated substrate)
- FBXL7 (F-box and leucine rich repeat protein 7)
- FREM1 (FRAS1 related extracellular matrix 1)
- FRZB (frizzled related protein)
- FXYD6 (FXYD domain containing ion transport regulator 6)
- GAL3ST3 (galactose-3-O-sulfotransferase 3)
- GAP43 (growth associated protein 43)
- GPC3 (glypican 3)
- GPC4 (glypican 4)
- GPM6B (glycoprotein M6B)
- GPRC5B (G protein-coupled receptor class C group 5 member B)
- HEPH (hephaestin)
- ID4 (inhibitor of DNA binding 4)
- IGFBP5 (insulin like growth factor binding protein 5)
- IGSF21 (immunoglobin superfamily member 21)
- KCND2 (potassium voltage-gated channel subfamily D member 2)
- KCNIP1 (potassium voltage-gated channel interacting protein 1)
- KDR (kinase insert domain receptor)
- LDB2 (LIM domain binding 2)
- LGI2 (leucine rich repeat LGI family member 2)
- LINGO1 (leucine rich repeat and Ig domain containing 1)
- LRCH2 (leucine rich repeats and calponin homology domain containing 2)
- LRRC4C (leucine rich repeat containing 4C)
- LRRN1 (leucine rich repeat neuronal 1)
- MAGEL2 (MAGE family member L2)
- MEGF10 (multiple EGF like domains 10)
- MYCN (MYCN proto-oncogene, bHLH transcription factor)
- NAP1L3 (nucleosome assembly protein 1 like 3)
- NDN (necdin, MAGE family member)
- NLGN4X (neuroligin 4 X-linked)
- NTM (neurotrimin)
- NTRK2 (neurotrophic receptor tyrosine kinase 2)
- NUDT10 (nudix hydrolase 10)
- PABPC5 (poly(A) binding protein cytoplasmic 5)
- PARM1 (prostate androgen-regulated mucin-like protein 1)
- PCDH18 (protocadherin 18)
- PCDH19 (protocadherin 19)
- PDPN (podoplanin)
- PDZRN3 (PDZ domain containing ring finger 3)
- PLP1 (proteolipid protein 1)
- PREX2 (phosphatidylinositol-3,4,5-trisphosphate dependent Rac exchange factor 2)
- PTN (pleiotrophin)
- PTPRD (protein tyrosine phosphatase receptor type D)
- RAMP2 (receptor activity modifying protein 2)
- RASL12 (RAS like family 12)
- RCAN2 (regulator of calcineurin 2)
- RGS7BP (regulator of G protein signaling 7 binding protein)
- RUNX1T1 (RUNX1 partner transcriptional co-repressor 1)
- SEMA5B (semaphorin 5B)
- SEMA6A (semaphorin 6A)
- SFRP2 (secreted frizzled related protein 2)
- SHISA6 (shisa family member 6)
- SLC22A17 (solute carrier family 22 member 17)
- SLC35F1 (solute carrier family 35 member F1)
- SMOC2 (SPARC related modular calcium binding 2)
- STMN2 (stathmin 2)
- SYNDIG1 (synapse differentiation inducing 1)
- SYT6 (synaptotagmin 6)
- TCEAL2 (transcription elongation factor A like 2)
- TCEAL5 (transcription elongation factor A like 5)
- TCEAL7 (transcription elongation factor A like 7)
- THY1 (Thy-1 cell surface antigen)
- TMEM132C (transmembrane protein 132C)
- TMEM178A (transmembrane protein 178A)
- TMEM200C (transmembrane protein 200C)
- TMEM35A (transmembrane protein 35A)
- TMEM47 (transmembrane protein 47)
- TRIL (TLR4 interactor with leucine rich repeats)
- TRO (trophinin)
- TSPAN11 (tetraspanin 11)
- VANGL2 (VANGL planar cell polarity protein 2)
- ZNF334 (zinc finger protein 334)
- ZNF423 (zinc finger protein 423)
- ZNF663P (zinc finger protein 663, pseudogene)
